# MHC class II receptor activity

Organism: Bos taurus
Source: Gene Ontology annotations
Aspect: molecular function
Evidence codes: IEA electronic annotation

Combining with an MHC class II protein complex and transmitting the signal from one side of the membrane to the other to initiate a change in cell activity.

Genes annotated directly (2):
- CD247 (CD247 molecule): contributes to, IEA
- CD3G (CD3 gamma subunit of T-cell receptor complex): contributes to, IEA

Identifier: GO:0032395
Parent terms: is a transmembrane signaling receptor activity; is a immune receptor activity
